Organism: Homo sapiens
Source: Harmonizome dataset CTD Gene-Disease Associations
Set type: disease
Association: gene-disease associations by manual literature curation
Measurement: association by literature curation

Genes (536):
MTHFR, F2, SERPINC1, PGR, PLG, F2R, F7, PROS1, ECE2, CRP, VCAM1, AQP5, LHB, ACTA2, MYB, PROC, DEK, KRT23, HGF, GAS6, HNRNPAB, THBD, PLA2G10, HDAC1, BCAR3,
CASP3, MKI67, RAB31, PLAT, TFRC, LUM, RBMS3, MOK, SERPINE1, POSTN, LPL, THBS1, IGF2, AGT, COL3A1, AKAP12, SOSTDC1, MFAP2, WAS, NRIP1, TP53, IL6, VEGFA, E2F1, TOX3,
AP1G1, DES, ABCC1, CCDC80, RBM24, C3, SOX9, MMP7, STC2, MMP3, PDLIM3, MATN2, NFKB1, ALOX12P2, ARL4A, NNAT, SOCS2, SPP1, NUSAP1, EEF1A1, CDC42, NCF2, SMPDL3A, CRABP1, PSAT1,
NEXN, BZW1, FST, PTGES, PIM1, IGFBP3, CDKN1B, SERPINB2, FAM107B, FOS, P4HA2, ENC1, BCL2, TNF, MSX2, GLB1, MTHFD1L, TSPAN8, ENPP2, CCL2, COL1A1, COL26A1, FSHB, BLNK, DKKL1,
PTPRO, G0S2, CDC6, OLFM1, TACSTD2, PDGFRA, FBLN2, EMP2, FGA, UBE2C, NRP1, MCM2, MCM6, PTEN, FSCN1, MMP9, APP, APOE, TWIST1, CLDN7, PCNA, CRIP1, FCER1G, SPSB1, OGA,
FZD7, SLC16A1, TAGLN, NPY1R, TM4SF1, CEBPB, AGR2, SHBG, TMEM132A, PCDH7, H19, TGFB1, SPON1, WFDC2, PALLD, DUSP1, SPARC, ISYNA1, PAK1, ARPC3, JUND, PDLIM7, DST, OXTR, CALR,
ZBTB16, PDGFB, OLFML3, ASPH, IFITM1, PPIF, EFEMP1, PA2G4, MDK, CCNE1, ACKR3, ELF3, CAT, MYBPC2, EIF3F, TNFRSF11B, RASA4, CDC20, RARA, ANXA2, JUN, CCL3, SRM, CYBA, MMP2,
SDF2L1, WARS1, CCND1, BAX, APOB, SERPING1, PTCH1, FBXO11, CFLAR, LCK, ADD3, IL12B, INHBB, CCND3, TWF2, S100G, ZFP36L1, RAB43, TFPI, BCL3, AHNAK, COL11A1, IL1RN, MUC1, DOK2,
SOCS1, FGF9, PLOD2, VDR, CYP2B6, LIFR, ALPL, RRAD, MAP3K8, PTGER3, FAM110C, DENND2D, PGPEP1, CTNNA2, CENPA, EGLN3, FHL1, FHL2, CXCR4, XBP1, HOXA10, MYH6, CDO1, LAMC2, HSPA4L,
WNT5A, ERBB2, MDN1, PLAUR, WNT4, FEN1, ZEB1, FGF4, SPINK5, GDF9, GSK3B, PRMT7, ABHD12, MYC, ID2, ITGA5, CLDN4, MTHFD2, MCM7, CXCL1, ALOX5AP, RAD51AP1, FOLR1, NFKBIZ, CLEC4D,
SFPQ, IGFBP6, RBP4, ITGA6, CD44, IGF1R, SELL, FBN1, CTSK, BMP7, F10, AXIN1, TRMT1, COL16A1, SH3YL1, MEOX1, S100A14, FOSL1, NCOR1, TCF4, HSPB8, COL1A2, EFNA1, TFCP2L1, HRG,
CXCL12, RASSF5, PLEK2, PADI2, DLGAP4, CDK14, CD164, CTSC, PDIA4, ABCB1, CFB, PFKFB3, SMAD7, CXCL8, PECAM1, RDH10, GABRP, PCK2, TAF9, PLEKHA2, ARC, CD83, GFAP, ADAMTS1, SPHK1,
TUBA1A, EIF4E, PHB2, DVL1, IGFBP4, CD68, CD55, CPT1B, PLPP3, DUSP5, SLC20A1, PFDN5, ART3, BOP1, IPO4, CCNB1, PTP4A3, PTPRS, MLPH, MUC4, NEBL, SDC3, TGFBI, LDHB, WDR4,
SNRPD1, WSB2, PRTN3, SMOC1, RBP1, SERPINH1, LDLR, SATB1, BSPRY, PMP22, BUB1, SNRPB, ALB, PEMT, CREB5, LTF, DCN, INSL3, CRIM1, WNT7A, DPT, NMI, SEMA3B, RET, MAP2K1,
JAM2, KRT19, GRB7, PHB1, MMP1, CCN2, SLC22A5, CYP26A1, ASIC2, UNG, TNC, EFEMP2, BCL11A, ANXA3, CFTR, CD36, TGFB3, GHR, KLF9, FAS, PON1, APOA1, IL18, IGFBP2, SFTPD,
CARD10, RPA3, LPP, BAD, FGD4, FADS2, CYP2C19, S100A4, CKB, TAP2, DLX5, PPP1R2, ARL4C, PRRX1, IL2, CLMN, CXXC5, PRPS1, IL13RA2, COLEC12, ADAMTS9, BTG1, GJA1, ELOVL6, HMGB2,
KLF4, TSC22D3, NCOA7, FGF2, ACVR2B, TNNI2, PSD3, PPP1R14A, RGS10, IFI6, ATF2, MGP, OGN, MYOF, MCL1, SMOC2, GALM, DDAH2, B2M, TRAF5, PLAC8, ANTXR1, PTPRE, AKAP1, AVPI1,
MSMO1, LGALS1, FGF8, IGF1, S100A1, SRPX, PFN1, MYL1, FNDC3B, EPB41L4A, SLC40A1, F13A1, GOT1, CDH2, OAS1, UBE2H, CPEB2, B4GALT1, ODC1, LBH, ARHGAP18, LAMA2, FZD5, DDIT3, RHOB,
TSC22D1, ACTR3, DNAJB1, AURKB, MBP, MEST, TNFRSF11A, SLC26A2, DDX21, SUMO1, BGLAP, FGFR1, MMP14, SLC2A3, ALAS1, RRS1, CLGN, NOP56, CA2, FOSB, NCOA4, DACT1, FGL1, CD52, SYNJ2,
CDH1, SOD2, SIAH2, ARHGEF7, HEPH, KRT86, TLL2, HBD, CYC1, MXRA5, RCAN2, EFHD1, NID2, FGFR2, PNPLA3, BMP2, TYROBP, TPM1, DKK3, NOG, EGFR, TRPV6, SEMA3C, EVI2A, LTBP1,
FRZB, SPARCL1, ADCY7, GADD45G, IGFBP5, TRAF4, CYP17A1, PDGFA, S100A9, SPAG6, HNRNPDL, FUT8, HNRNPU, GDF10, GLI1, SELP, SERPINB9, TMT1A, RASGRP1, CLCN4, CAPRIN1, EGF, LGALS3, CCNA2, ZEB2,
FADS3, KDELR3, MXI1, TNNC1, PRL, CAMK2N1, LRG1, DSC2, COL2A1, PDGFRB, GZMB

Gene list: Sinus Thrombosis, Intracranial
Link: http://ctdbase.org/detail.go?type=disease&acc=MESH:D012851
